Organism: Mus musculus
Source: MSigDB 2026.2.Mm, GO biological process

Members (29):
A2m Cast Crb2 Ecm1 Eppin Fetub Gapdh Mmp2 Renbp Serpina1a Serpina1b Serpina1d Serpina1e Serpinb13 Serpinb1a Serpinb1b Serpinb1c Serpinb8 Serpine1 Serpine2 Spink1 Spink2 Spink5 Spink6 Spock3
Stfa1 Stfa2 Timp1 Timp2

Set: GOBP_NEGATIVE_REGULATION_OF_PEPTIDASE_ACTIVITY
negative regulation of peptidase activity
Exact source: GO:0010466
